Transcription factor: GTF2B (general transcription factor IIB)
Species: Homo sapiens
Database: ChEA3 tissue library, brain
Content: genes co-expressed with the factor in samples of this tissue

Co-expressed genes (300):
LDHB CNOT9 LSM12 CTD-2301A4.1 AC098592.7 OR56B2 PCMTD1P1 IGKV2D-28 PIP RP11-572P18.1 YIPF7 ZNF603P TUBA1A SERPINB4 STMN1 IDH1 PSMB6 CHP1 ZNF410 UBE2G1 DPYSL2 IGLV4-60 RO60 PRAMEF20 OR5M12P
RP4-635E18.9 BNIP3P31 ATP5F1AP4 PSMB5 EIF4E AC130360.8 GBP6 SUMO2P19 HAUS6P2 RP11-48B3.2 ZNF286A MMADHC CSNK1A1 MORF4L1 UCP2 MTPAP SLC22A16 DDX5 FAM110B SRSF6 THRAP3 ZEB1 C6orf62 WTAP MMP16
SNRPGP10 LDHAL6CP EPB42 CES1P2 ANKRD10 RPL7 PSMA2 RDH16 RP11-1217F2.9 HTN3 POGLUT1 SARNP SAR1A GNAI3 RPS24P12 MTF2 NMUR2 CALM2 H3-3B RP11-500M8.7 BZW1 OCIAD2 ATP5PO PSMD5 HAT1
PRPF40A DCLRE1C RP11-427E4.1 NUP43 RP11-421E17.4 ACTG1P24 CTD-2535P7.1 UBA3 AEBP2 ERO1A WEE1 GAPDHP14 CCND2 SNX29P2 TAL1 TOB1 PCMTD1 MRPL50 RRM1 RP11-526A4.1 BARD1 RP11-834C11.12 BNIP3L SLC39A9 FAM30B
HTRA4 ATP5F1A RP4-673D20.5 HSPE1-MOB4 TMEM236 CASP14 COX15 MMS22L TUBB4BP5 ACTR3BP6 MAP1B ESD ARID2 GGT6 GYPA CLUHP5 LRIG2 TMEM33 RP11-295P9.13 THUMPD1 RP11-433C9.3 NHSL1 XRRA1 PLS1 ALPK1
PHIP ADNP RP11-460G11.2 RP11-111F16.2 SLC5A1 KIF20B RP11-268P4.2 DYNLT1 PSPHP1 CDC42 OMP AKR1B15 NOTO STT3A EIF3E C1QTNF2 VPS50 RP11-101B14.1 ACSM2A CYP2R1 ZNF226 SLFN12L ASB4 CDH17 VTA1
BCAP31P2 TOR1AIP2 RP11-234B24.6 COPB1 EEF1A1P6 ORC3 FDFT1 AC007318.5 DCUN1D4 PSMC1P1 SERPINB13 SDCBP MT1HL1 G3BP1 SCRG1 RP11-1259L22.2 VDAC3 C14orf119 GDI2 PSMA4 PLEK2 COMMD3-BMI1 TRAPPC4 ZNF286B ETNK1
SLC35F1 SRGAP2C ZNF644 SRSF3 ARHGAP15 VPS35 SPATA31D5P ECI2 XRCC5 B3GALT1 SMC3 EFCAB3 HBP1 SRSF10 ZFX LXN FDXACB1 SEC22B DCX CAPZA1 CNOT2 CASP2 CYP2B6 FAM171B LAMTOR5
NMNAT1P2 CHD9 ENTPD5 RP11-286N22.8 AGO1 H2AZ1 GATA1 ALG8 DCUN1D3 TSC1 RP3-363L9.1 BAG4 C1orf56 CKS2 ZNF518B OTOA ZNF140 RARS2 SBNO1 VMA21 BPGM RP11-307A17.2 PSMB1 AC005722.4 MAPK1IP1L
TLK1 POLR2K RPL7P44 LEMD1 NFIA IYD PRKD3 RPL7P52 HIBCH RP11-453N18.1 TIA1 OR51Q1 THOC2 RP3-366N23.4 TCF12 BNIP3P13 POU2F3 PAPSS1 LCLAT1 NAA25 HCAR1 DLD EIF2S3 SRPRB SKIL
USP3 MEIOC TMSB15A HMGB1 BCHE BTF3L4P2 DERL2 C9orf72 EEF1A1P5 ZNF292 TNFRSF9 SKP1 ZNF829 RANBP17 EEF1A1P33 GIN1 ASPM PSMC6 APELA THYN1 ARF6 SYNC RP11-666A8.11 PLEKHH2 CH17-248H7.2
IGLV8OR8-1 SNX2 PTPN7 KLF8 PSMA6 CCNT1 MRPL39 CAPZA2 RP11-255M6.1 WNK3 HMGN4 IAH1 OLA1P3 RP11-244E17.1 PRDX2 RPS29P26 RP1-13D10.5 RP4-590F24.1 RP11-153M7.3 MAP3K1 SUB1 POTEC SLX4IP ZMYM1 TECRL
